# ALX3 (ALX homeobox 3)

Organism: Homo sapiens
Source: ChEA3, ARCHS4 co-expression library
Content: the 300 genes whose expression follows the factor's most closely across public RNA-seq samples

Co-expressed genes (300):
PCBP2, ZBTB45P1, NEURL4, OR2C3, DEFB109B, GPR79P, PDZK1P1, POLDIP2, OR5BK1P, LMOD1, PFN1P6, FAM91A1, BMS1P3, CSPG4P11, PPP1R9B, SPTLC1P1, MAZ, SCAMP1, MLEC, YTHDF3, TRIOBP, SHC1, PINK1, PRRC2A, SELENON,
BMS1P7, CDK3, GANAB, CERS2, PDXDC1, RAB1B, CSPG4P10, SNX18P26, GCN1, VPS11, U2AF2, SMG5, KIAA0040, GLUD1P6, DEFB131A, HDGF, UPF1, E2F4, FBXL19, JRK, ZSWIM8, STRIP1, PBX2, HCG22, EEF2,
ATXN7L3, ISY1-RAB43, PTCHD3P1, OPLAH, SLC4A2, BAG6, BLTP2, SZRD1, INPPL1, TSSK5P, DUXAP8, FKBP4, SEC16B, HIRA, KDM5C, LRRC59, PFN1P3, PDZK1, ACIN1, WDTC1, GALNT2, ANKRD52, BEND3P3, LMNB2, MEIS3P1,
GOLGA8M, NACC1, TAOK2, PRKCSH, APH1A, PRPF19, PDPK1, NBPF1, HNRNPUL1, HNRNPL, SYNM, EIF4G1, BAHD1, NOP9, MOGS, SSRP1, ZNF598, ABL1, UNC119B, CARM1, TRAF7, RCC1, TRIM28, SH3BP5L, ERF,
CEACAM20, PDPK2P, ZBTB45P2, INTS1, MGAM2, ELOCP4, PRPF8, VARS1, NMTRS-TGA3-1, IGHD1-1, IGHD1-14, IGHD1-20, IGHD1-26, IGHD1-7, IGHD1OR15-1A, IGHD1OR15-1B, IGHD2-21, IGHD4-11, IGHD4-17, IGHD4-23, IGHD4-4, IGHD4OR15-4A, IGHD4OR15-4B, IGHD5-12, IGHD5-18,
IGHD5-24, IGHD5-5, IGHD5OR15-5A, IGHD5OR15-5B, IGHD6-13, IGHD6-19, IGHD6-25, IGHD6-6, IGHD7-27, IGHVIII-22-2, TRBD1, TRDD1, TRDD2, TRDD3, TRIM60P10Y, AKT1, TMEM139, KRTAP5-14P, ZNF512B, IGHD3OR15-3A, IGHD3OR15-3B, TSPY21P, ELOCP13, PCNX3, TBC1D14,
SUPT6H, PDPR, UBA1, LZTS2, TSPY16P, ILF3, MTND3P3, PIEZO1, CLDN34, GIMD1, HYOU1, NBPF6, CAD, ZNF629, FAM91A3P, DEFB109D, CIC, CCAR2, ELOCP9, RAB35, IGHD2OR15-2A, IGHD2OR15-2B, SLC7A1, FOXM1, ABCB1,
CDY8P, SCRIB, GTF3C1, ZC3H7B, UBTF, RCC2, ARFGAP1, CLUH, PES1, MTND3P20, INCENP, PLCG1, MGAT2, CPSF1, ADAM15, FIGNL2, HDLBP, CPSF7, USP5, ARHGDIA, SBF1, NBPF5P, ZFP41, SEC61A1, ATAD3A,
NOC2L, SEC16A, MPRIP, SERPINH1, PRR12, SPINK7, SF1, ATXN2L, FAM25A, HCG27, ARHGEF2, PABPC4, ENPP7P4, YKT6, CYP4A26P, SREBF2, RECQL4, LASP1, YWHAEP2, NELFB, GPR107, SLC39A7, MTA1, WDR81, PKN1,
CTDNEP1, UBQLN4, RAVER1, CIZ1, ZDHHC5, IGKV2D-36, RNF40, USP19, GNB2, ELOCP10, ELOCP34, NUTM2A, OR2A1, KMT2D, RCN1, SCAF1, HCFC1, EDC4, DCAF15, DAZAP1, PRIM2, CALML3, MTA2, PSMD3, B4GALT2,
TBC1D2B, MYBBP1A, DLST, FBRS, PIP5K1A, OR2A42, CHPF2, CHERP, ANAPC2, MAL2, DVL1, XPO7, PLEKHM2, CSNK1G2, DDB1, SRCAP, CRIPTOP1, PPP6R1, CSPG4P13, MFN2, HNRNPU, SKI, POM121, GOLGA2P7, FKBP10,
NAA60, FAM168B, NUP188, NUCB1, ZNF282, RPL23AP42, LONP1, CRAMP1, PTPA, SYMPK, EIF4H, PRRC2B, STRN4, XAB2, IRAK1, BRK1P2, ATP8B2, NDOR1, YBX1, SNRNP200, SH3BP1, USP9YP24, SDF4, P4HB, CENPB
